microRNA set: positive regulation of toll-like receptor 4 signaling pathway (GO:0034145)
Species: Rattus norvegicus
Database: miEAA, GO Annotations indirect mature

microRNAs (2):
- rno-miR-21-5p
- rno-miR-141-3p
